# positive regulation of protein localization to cilium (GO:1903566)

Organism: Mus musculus
Source: miEAA, GO Annotations indirect mature

microRNAs (23):
mmu-miR-1192, mmu-miR-155-5p, mmu-miR-17-5p, mmu-miR-205-5p, mmu-miR-301b-3p, mmu-miR-30e-5p, mmu-miR-329-3p, mmu-miR-340-5p, mmu-miR-344-3p, mmu-miR-362-3p, mmu-miR-425-5p, mmu-miR-466f-3p, mmu-miR-466m-3p, mmu-miR-466o-3p, mmu-miR-466q, mmu-miR-467f, mmu-miR-495-3p, mmu-miR-5098, mmu-miR-582-5p, mmu-miR-669c-3p, mmu-miR-669f-3p, mmu-miR-709, mmu-miR-7b-5p
